health
Homo sapiens, Harmonizome dataset GeneRIF Biological Term Annotations

Set type: biological term
Association: gene-biological term associations from literature-supported statements describing functions of genes
Measurement: association by literature curation

Genes (197):
KL, DPP6, CTSV, DEFA1, BDNF, CTLA4, CFTR, BCO1, GHSR, DGAT1, UTS2, ATF3, LTF, TAS2R43, FTO, RETN, HIF1A, OXTR, TLR5, MMP9, HRH4, RYR2, CXCR2, PADI4, UBIAD1,
GPX1, CHIT1, CDKN2A, TNF, ADM, HRH1, CTSD, CFH, IL1B, SLC39A8, PPP1R12A, HLA-B, CR1, TNFRSF11A, KDR, FLT1, PPARGC1A, FCER1A, IGF2, DEFA3, FN1, ESR2, PON1, TGFB1, F2,
S100A10, AKT1S1, C4B, PROX1, HTT, TNFRSF25, NPY, RAG2, APOL1, EGFR, EDN1, MMP1, VKORC1, COMT, HTRA1, MMP20, IDH2, IL6, MAOA, TLR2, CAV1, B2M, CCR5, PRL, OXT,
C3, REST, NOX5, MTHFR, SERPINE1, GSTP1, CCND1, FSHB, GSTT1, PDYN, MLXIPL, SLC6A3, CD14, IL1RN, CYP7A1, GPT, FKBP5, DDR1, IL18, KIT, VEGFA, IL33, CTSL, IL5RA, PGBD3,
FSHR, GSS, CYLD, MBL2, CD200, AHR, PER3, ERCC6, CYP2D6, ARMS2, RAG1, CYP2A6, ALB, APOE, AMH, IDH1, MGMT, GHRL, TNFSF11, FOXO1, SLC39A2, PTH, MTOR, ERO1A, IGF1,
TCF7L2, PENK, MIR24-2, SLC23A1, MMP2, MIR23A, SLC6A4, ENPEP, KCNN3, ADIPOQ, DPP10, INS, ANXA2, DGAT2, FGF23, TNFRSF11B, HTR1B, GATA3, CXCL12, ITGB2, DRD4, IL4, SLC39A1, IL1A, ADRB2,
OPRM1, AMY1A, AKT1, IL6R, CTSB, ACE, LEP, NPPB, HBB, IL7, IL5, CTNNBIP1, TXN, NCOA2, TNFSF15, WNT1, CRHR1, CANX, ENTPD1, IL10RA, NR3C1, TLR1, CDKN2B, VDR, MT2A,
LPA, TP53, TSHR, AVP, ESR1, CCN2, CRP, GCG, NOS1, CHIA, NOS3, INPP5D, CDH13, PLS3, CCR2, TNFRSF1A, MYH9, MIR27A, MEFV, ANGPTL4, F3, ACHE
